Organism: Homo sapiens
Source: Enrichr library GWAS Catalog 2025
Set type: genes mapped to variants associated with a trait
Resource: https://www.ebi.ac.uk/gwas

Genes (31):
- ANXA5 (annexin A5)
- ARHGAP28 (Rho GTPase activating protein 28)
- CPM (carboxypeptidase M)
- DKK2 (dickkopf Wnt signaling pathway inhibitor 2)
- DNAH3 (dynein axonemal heavy chain 3)
- DNAJC18 (DnaJ heat shock protein family (Hsp40) member C18)
- E2F7 (E2F transcription factor 7)
- FOCAD (focadhesin)
- FRMD4B (FERM domain containing 4B)
- HDAC9 (histone deacetylase 9)
- MEOX2 (mesenchyme homeobox 2)
- MYO16 (myosin XVI)
- MYO3A (myosin IIIA)
- OSTF1 (osteoclast stimulating factor 1)
- PHF21B (PHD finger protein 21B)
- PPARA (peroxisome proliferator activated receptor alpha)
- PRDM11 (PR/SET domain 11)
- PTPRD (protein tyrosine phosphatase receptor type D)
- RASEF (RAS and EF-hand domain containing)
- RYBP (RING1 and YY1 binding protein)
- SASH1 (SAM and SH3 domain containing 1)
- SGCD (sarcoglycan delta)
- SGSM1 (small G protein signaling modulator 1)
- SLC7A7 (solute carrier family 7 member 7)
- SLC8A2 (solute carrier family 8 member A2)
- SNTN (sentan, cilia apical structure protein)
- THSD7A (thrombospondin type 1 domain containing 7A)
- TMEM117 (transmembrane protein 117)
- TMEM212 (transmembrane protein 212)
- TTLL6 (tubulin tyrosine ligase like 6)
- WT1 (WT1 transcription factor)

Gene list: RESTING-STATE ELECTROENCEPHALOGRAM VIGILANCE
